GTF2IRD2 (GTF2I repeat domain containing 2)
Homo sapiens, ChEA3 tissue library, osteoblast

Content: genes co-expressed with the factor in samples of this tissue

Co-expressed genes (300):
ZNF471, ATXN3, C12orf76, MYH7B, GABPB2, ZNF382, ZNF26, ATP9B, TMPRSS4, ZNF383, FAM228B, CCDC125, ZNF766, CCDC122, ZNF7, CAPS2, RPAP2, PLEKHD1, UBE2Q2P2, ETFBKMT, MYCBPAP, NLRC3, FAM186A, REL, ZNF891,
MYO15A, ZNF554, TOGARAM2, ZBTB25, ALOX12P2, CCDC30, GALR1, PCBD2, STK33, LILRB4, KLRD1, FTO, ZNF611, HCAR1, C4BPB, ACOXL, UNC80, HELB, NOPCHAP1, AKR1B15, NPAP1, KIAA2012, HLA-DQA1, ZNF431, MRPS17P1,
MYLK3, RDH16, FRK, OR7D2, RP11-346C16.6, ZNF670-ZNF695, KCNB1, RGR, LY9, GOLGA8R, CTCFL, PLIN5, ZNF445, ZNF546, PCDHA4, AL023806.1, LRRC74B, GADL1, PPP5D1P, FAM227A, RP11-526A4.1, ZNF345, CYB5R5, ACSM2A, ABO,
SLC25A45, STRC, CFAP107, NOX5, PRDM7, RP11-719K4.7, HTN1, SRGAP3, OPRD1, ITK, RP11-169L17.3, DPY19L2P2, SLFN12L, APOL4, OLA1P3, RBFOX3, WDPCP, CFAP221, MGAT4C, ZNF527, ZNF713, AC008072.1, TMC2, RP11-188P8.3, MIPOL1,
CYP3A5, SEC14L6, ZNF665, ZKSCAN3, ATP10B, TMEM236, ZNF483, LRTOMT, AGBL1, SYT17, RP11-307A17.2, SLC44A3-AS1, FGF13, PDE6A, HYPK, YBX1P7, LINC02898, ZNF396, ADGRD2, KIR3DX1, SPN, GAB2, HNRNPA1P54, NUGGC, ADGRE2,
RP11-124L9.2, PTPN7, CYP2B7P, RP1-76C18.1, FAM47E, CSPG4P12, CFAP69, AL596220.1, NCMAP, NIBAN3, LYPD5, SLC35E3, GLIPR1L2, GRM6, TCEANC, SLC14A2, RP11-124D2.7, WTIP, USP8, CATSPERG, TMEM212, MUC5B, OPHN1, SACK1F, CTD-2311M21.2,
E2F3P2, KIAA1328, C2orf81, GGT6, KPNA5, FAM135B, ADGRF1, RP3-449O17.1, SIDT1, ZNF37BP, SHISAL2A, NOS1, IYD, ZNF793, AC109344.1, GPR37L1, ZNF19, RP11-308D16.2, TERB1, FAM153B, SLC28A2, DCDC1, ZNF233, ALDH8A1, POTEC,
FAM241A, MYORG, IL12RB1, IGSF6, TRIM73, SSTR2, IGHVII-20-3, TPH2, FCAR, CALB1, RP11-536C10.3, USP49, ZNF70, ABCC6, EYS, TMEM182, RP11-153I24.5, ZNF429, SCNN1G, C2orf92, MDM4, NMNAT1, LRRK1, LRRC57, HMGN1P12,
WHAMMP3, RP11-221H10.1, GRHL2, SLC27A5, REDIC1, ZNF385C, SLC24A4, RP11-74M13.4, RP11-452D2.2, RNF222, KRT18P1, SULT1B1, FSIP2, CFTR, LIN28A, AP005901.1, RP11-1023L17.2, ZDHHC15, KIF6, HYDIN, RPL21P122, CFAP97D1, CYP4A11, ARHGAP8, MCF2L2,
CFAP54, ZBTB8B, PIK3C2G, RP4-682E18.1, LST1, IQCF3, FBXO15, ODF2L, NPFFR1, TAC4, GUSBP2, MRLN, TLCD2, RP11-398A8.1, HTN3, MROH7, SV2B, IGFL4, RP11-455G16.1, TMEM45A, SCIMP, DNAJC19P6, ANKRD36BP2, CYSLTR1, ZBP1,
NWD1, C4orf36, FER1L5, DNAH17, CYP4F8, SPINK9, ZC3H12D, RP11-111M22.2, KMO, ANXA13, HMGB3P18, ANKLE1, TNFRSF9, SLC6A20, AGO3, RASEF, RP11-10O17.1, IGLV3-19, SPEF2, ADAMTSL3, EPPIN, GULOP, RP11-234P3.4, NDUFB9P1, SLC24A1,
RHEX, CYP3A43, RP11-823P9.3, PGPEP1, RSU1P2, ZIK1P1, TNR, FAM221A, CA5A, RP5-1000K24.2, GYG2P1, RP11-231P20.6, PRAM1, CRIPTO, MAPT, A2ML1, IKZF3, MPV17L, AL049794.1, PARP15, RP1-85D24.3, MRPS36P2, ABHD12B, MPIG6B, ASTN2
